LINC02913 (Homo sapiens): relations recorded in curated interaction databases

LINC02913 interacts with ATF2 (BIND) [PMID 15546613]; E2F1 (BIND) [PMID 11799067]; E2F4 (BIND) [PMID 11799067, 15525513, 15782160]; JUN (BIND) [PMID 15546613]; MECP2 (BIND) [PMID 14633992]; NCOR1 (BIND) [PMID 15729358]; NCOR2 (BIND) [PMID 15729358]; PDE9A (IntAct/BioGRID) [PMID 25416956]; PIAS2 (BIND) [PMID 15580267]; POLR2A (BIND) [PMID 15899964]; PSMA3 (IntAct/BioGRID) [PMID 25416956]; PSMG3 (IntAct/BioGRID) [PMID 28514442, 33961781]; RBL2 (BIND) [PMID 15525513]; TAF1 (BIND) [PMID 15899964].